Organism: Homo sapiens
Source: Harmonizome dataset GO Biological Process Annotations 2015
Set type: biological process

Genes (120):
TNF, PTN, OR2A4, EREG, VEGFC, GKN1, PPBP, NEUROG1, PIWIL2, FGF8, PRDM9, EDN1, PGF, FGF2, DRD2, KIF3B, MSX2, VEGFD, HTR2B, EGF, MEN1, CD28, VEGFA, PHIP, WNT4,
UBE2B, FGF9, KIF14, MRGPRX2, GAREM1, TAL1, PDGFRB, SMC5, FGF5, CDC42, MDK, PDGFA, PDGFD, SH2B1, BTC, WNT5A, UBE2C, VEGFB, RGCC, AURKC, PRKCE, INSR, FGFR2, PLK1, ESPL1,
APC, LRP5, IGF1R, OR1A2, NUSAP1, ITGB1BP1, CDC25B, DAZL, GIPC1, SVIL, FGF4, CAT, CDC6, PDGFB, PKN2, MACC1, RACGAP1, TAS2R13, KIF23, BECN1, OSM, THBS4, AURKA, SSTR5, AURKB,
TGFB3, RHOA, PROK1, PKP4, SIRT2, TGFB1, ECT2, EPGN, CIT, SHH, SPAST, DLGAP5, FGF3, CUL3, TGFB2, MSX1, TGFA, PDGFC, NKX3-1, TAS1R2, CENPV, IL1B, CAMK2B, IGF1, PLCB1,
IL1A, RB1, FGF6, ZNF16, HOXA13, RXFP3, PTEN, FGF1, CXCR5, NSMCE2, NPM2, INS, CSPP1, IGF2, EDN3, MAP10, DMRT1, FGF7, YBX1, DRD3

Set: positive regulation of cell division
Any process that activates or increases the frequency, rate or extent of cell division. (Gene Ontology, GO_0051781)
Link: http://amigo.geneontology.org/amigo/term/GO:0051781
